Organism: Homo sapiens
Source: GenCC gene-disease validity submissions

Genes (2):
- HPS1 (HPS1 biogenesis of lysosomal organelles complex 3 subunit 1): supportive (autosomal recessive, Orphanet)
- HPS4 (HPS4 biogenesis of lysosomal organelles complex 3 subunit 2): supportive (autosomal recessive, Orphanet)

Disease: Hermansky-Pudlak syndrome with pulmonary fibrosis
Identifier: MONDO:0016501
